autophagosome membrane (GO:0000421)
Caenorhabditis elegans, WormEnrichr library GO Cellular Component GeneRIF Predicted zscore

Set type: genes predicted for the term from their co-expression with genes already linked to it

Genes (200):
abcf-2, acl-14, acl-9, adss-1, allo-1, anat-1, arl-8, arx-2, asd-1, asna-1, atf-7, atg-13, atg-18, B0228.6, B0511.6, B0546.4, bath-43, baz-2, bec-1, blos-4, C01A2.4, C01G6.4, C09G9.1, C14A11.2, C14A11.9,
C14C11.7, C16A3.6, C18B12.4, C29H12.6, C32F10.4, C33A11.2, C34D10.1, C47B2.2, C49C3.6, cap-1, cap-2, ccz-1, cdc-42, ceh-58, cfim-1, chdp-1, cks-1, clp-4, cls-3, cpna-5, csk-1, cytb-5.2, D1007.4, dct-1, dhfr-1,
dohh-1, dpy-30, drap-1, dsbn-1, egl-27, elof-1, emc-6, F07H5.5, F08G2.4, F09G2.2, F10E7.9, F18C5.10, F25B4.4, F30A10.9, F36D4.5, F37A8.5, F38B7.3, F47B8.2, F48F7.6, F49C12.12, F53C3.5, F53C3.6, F54B11.5, F54C8.6, F54D10.5,
F58B3.6, fath-1, fbxa-153, fbxa-215, fbxa-24, fbxl-1, gmeb-1, gpa-7, gpcp-1, gras-1, gsp-2, his-72, hsb-1, htz-1, ipla-2, ipla-6, K06H7.2, K10C3.4, klc-2, ksr-1, let-60, let-70, lsy-22, M01E5.3, M01H9.3,
M02E1.1, M03C11.1, M163.1, mag-1, magi-1, mak-2, mbk-2, mdt-27, memo-1, mfb-1, mif-3, mig-2, miz-1, mlc-5, mrps-18A, mvb-12, nhl-3, nhr-138, nhr-154, nhr-18, nhr-20, nhr-21, nhr-32, nhr-4, nhr-40,
nhr-49, nhr-84, nipi-3, nmad-1, nobh-1, nog-1, nrx-1, odr-10, ogt-1, olrn-1, pabp-2, pde-3, pfn-1, phip-1, pho-5, pigc-1, plp-1, pmk-2, pno-1, pos-1, ppm-2, pqn-53, praf-3, prel-1, prom-1,
ptl-1, rab-14, rab-8, rap-2, rei-2, rnp-4, rsp-4, sam-4, sao-1, sax-1, sek-1, siah-1, skr-1, skr-19, skr-21, slrp-1, snap-1, snb-1, snx-27, sod-4, soem-1, sqst-1, sto-4, T13F2.2, T19H5.4,
T23G7.3, T24B8.3, T28B8.1, T28D9.1, tba-5, tpra-1, tth-1, twk-7, ubc-3, ubc-9, ulp-4, unc-108, vps-32.1, vps-37, W01A11.7, W09C5.1, Y11D7A.7, Y43F8C.3, Y44A6C.1, Y57G11C.33, Y97E10AR.1, ZC443.3, ZK484.3, ZK632.9, ZK673.2
